Organism: Homo sapiens
Source: Gene Ontology annotations
Aspect: biological process
Evidence codes: IBA biological aspect of ancestor; IEA electronic annotation; ISS sequence or structural similarity

Genes annotated directly (4):
- LHX6 (LIM homeobox 6): involved in, IBA
- FGF8 (fibroblast growth factor 8): involved in, IEA
- LHX8 (LIM homeobox 8): involved in, IBA
- RAPGEF2 (Rap guanine nucleotide exchange factor 2): involved in, ISS; IEA

Further genes annotated to more specific terms (17):
ADAT2, ADAT3, ATP7A, DISC1, DRD1, DRD2, FGFR2, NDNF, NRP1, NRP2, OGDH, PLXNA1, PLXNA3, SCYL2, SEMA3E, UQCRQ, ZMIZ1

GO term: forebrain neuron development
The process whose specific outcome is the progression of a neuron that resides in the forebrain, from its initial commitment to its fate, to the fully functional differentiated cell.
Identifier: GO:0021884
Parent terms: is a central nervous system neuron development; part of forebrain neuron differentiation
Child terms with annotated genes: pyramidal neuron development (10); hypothalamus gonadotrophin-releasing hormone neuron development (6); cerebral cortex GABAergic interneuron development (3)
